Organism: Mus musculus
Source: miEAA, NPInter precursor

microRNAs (1):
- mmu-mir-375

microRNA set: NONMMUG020199
